oocyte physiology variant
Caenorhabditis elegans, WormBase phenotype annotations

Animals exhibit variations in any physical or chemical process required for the oocyte to carry out its normal functions or activities, compared to control animals.

Identifier: WBPhenotype:0001424
Parent terms: is a hermaphrodite physiology variant; is a germ cell physiology variant
Child terms with annotated genes: receptor mediated endocytosis defective (706); uptake of yolk defective (31); sperm recruitment variant (10)
Further genes annotated only to more specific terms: 728

Genes whose perturbation gives this phenotype (8):
- col-48 (Nematode cuticle collagen N-terminal domain-containing protein): (RNAi) WBPaper00037887
- ego-4: (allele) WB:WBVar00094611
- ego-5: (allele) WB:WBVar00094612
- hlh-28 (BHLH domain-containing protein): (RNAi) WBPaper00029063
- hlh-29 (BHLH domain-containing protein): (RNAi) WBPaper00029063
- mek-2 (Dual specificity mitogen-activated protein kinase kinase mek-2): (RNAi) WBPaper00037887
- mpk-1 (Mitogen-activated protein kinase mpk-1): (RNAi) WBPaper00037887
- wnk-1 (Serine/threonine-protein kinase WNK): (RNAi) WBPaper00037887
